# pqm-1 (Zinc finger transcription factor pqm-1) (part 2 of 2)

Organism: Caenorhabditis elegans
Source: UniBind robust binding sites
Method: ChIP-seq peaks with a well-placed motif match, within 500 bases of a transcription start site

Genes with a site, most supported first, continued:
ttr-51, F52G2.3, 21ur-1127, 21ur-3098, 21ur-11147, 21ur-11384, 21ur-1393, 21ur-3268, 21ur-5615, 21ur-15509, 21ur-4340, 21ur-5998, 21ur-7854, 21ur-13201, 21ur-481, 21ur-1944, 21ur-13712, 21ur-11862, 21ur-12749, 21ur-8495, 21ur-8524, 21ur-6561, 21ur-5333, 21ur-4285, 21ur-7665,
21ur-6852, 21ur-8444, eps-8, 21ur-2321, 21ur-550, 21ur-8718, 21ur-6261, Y57G11C.t1, 21ur-6217, 21ur-12336, 21ur-7052, 21ur-14503, 21ur-9109, 21ur-4511, 21ur-7384, 21ur-15595, 21ur-3147, 21ur-14511, 21ur-9475, 21ur-4222, 21ur-6866, 21ur-7610, 21ur-4510, 21ur-4223, 21ur-5765,
21ur-11299, 21ur-11922, 21ur-2808, 21ur-2937, Y51H4A.24, 21ur-11948, kola-5, F11E6.6, lipl-3, nhr-132, nhr-180, fmo-5, nhr-178, nhr-177, T10B5.7, nhr-86, nhr-226, pud-3, irg-3, dod-3, folt-2, T24A6.20, R08F11.1, H10D18.6, ugt-32,
cyp-35A5, T09H2.2, rft-1, prx-6, catp-2, sid-1, ugt-48, C18C4.17, hex-2, acds-10, pgph-2, ZC250.4, ZC250.9, C04E6.8, C10F3.16, bcf-1, F57F4.5, F57F4.8, acl-8, K04A8.1, EGAP9.3, F44C4.10, W02F12.4, T15B7.10, nssp-53,
clec-214, folt-3, C37C3.10, F20D6.5, W02D7.8, 21ur-15011, mpdu-1, lmd-3, F41E6.5, ZC196.4, ttr-47, unc-23, nhr-143, gad-3, asp-2, T18H9.9, glo-4, F07C3.11, ttr-49, K06A4.7, sulp-8, ZK287.9, ttr-46, K08H10.13, C08B6.14,
gtnt-1, cul-5, akt-1, col-151, ugt-1, egl-9, cat-4, ugt-34, F29F11.7, F29F11.8, F29F11.15, F29F11.21, F58B4.5, F17C11.12, F17C11.21, F17C11.24, dhs-18, K03B8.t1, 21ur-12485, K03B8.18, nhr-101, pms-2, nhr-68, H12C20.7, dhs-20,
F46F3.6, F46F3.15, R31.7, pkc-1, F55C5.12, F23H12.3, cdr-2, C54D10.13, pals-39, ugt-16, inft-2, W07G4.5, uig-1, F32F2.2, ceh-79, C26E1.2, cpz-2, C50B8.6, rde-12, F35E12.10, nas-24, F20G2.5, F53C11.1, cyp-35C1, R10D12.6,
T26F2.2, cest-2.1, cest-2.2, atfs-1, F47B8.4, clec-54, pes-9, ZC412.15, fil-1, fbxa-82, C25D7.5, K08F9.1, K08F9.3, cyp-34A2, ZK1037.6, Y36E3A.2, T26H5.8, T26H5.4, F21A3.11, linc-108, F28F8.7, gst-38, T10C6.6, linc-61, nhr-176,
fbxa-87, cyp-33D1, glc-1, F11A5.t1, F11A5.20, oac-18, oac-5, gst-44, F13A7.15, comt-2, cpl-1, 21ur-15242, Y70C5A.3, oac-53, F49H6.5, F40D4.12, F40D4.16, skr-5, clc-21, fbxa-176, fbxa-156, clec-48, clec-42, R10E8.4, R10E8.1,
B0462.1, ncs-5, nceh-1, C25F9.6, C25F9.10, C25F9.5, C25F9.4, C25F9.9, M04C3.1, M04C3.5, Y43F8B.23, clec-258, Y116F11B.6, linc-81, dct-16, ZK1193.6, ZK1193.7, ZK1193.10, F53H8.3, H42K12.3, C52B11.6, C52B11.7, tts-1, F09E10.10, F09E10.14,
Y102A11A.1, peb-1, T14F9.16, T14F9.20, T14F9.22, vha-15, mir-248, mir-73, mir-74, T24D8.14, T24D8.16, mir-75, ntfc-1, gpcp-1, pfut-1, F28B4.8, irg-7, fkh-9, K03C7.14, ttr-48, T19D2.5, T19D2.7, linc-112, F48D6.4, asb-2,
T13H2.7, T13H2.9, slcr-46.1, nhr-45, kola-2, F39C12.5, F39C12.6, C31H2.4, mtm-5, Y34B4A.2, rga-8, C26B9.5, pfn-2, C25F6.30, dlg-1, C25F6.11, C25F6.26, 21ur-15511, acp-5, F13D11.4, dct-11, C15H9.5, C15H9.2, linc-103, C03B1.14,
C15B12.2, cdf-1, C56E10.6, K11G12.6, abts-4, M03A8.3, otpl-3, lact-1, F46H5.2, PDB1.1, PDB1.2, F27D9.11, gpx-7, C54D2.14, 21ur-13424, sdpn-1, catp-5, K07E3.10, C02B8.6, C17H11.6, R09F10.1, R09F10.16, F40B5.2, tth-1, F16F9.4,
D2021.4, F53A9.1, cnnm-2, rcs-1, nep-22, ajm-1, C35B8.3, vav-1, ZK899.3, rtkn-1, F21G4.1, ugt-23, F19C6.8, R07E3.1, elt-4, linc-83, C33D3.6, slcf-1, F14F3.5, F59F5.3, M79.11, M79.14, M79.2, pgp-6, F59F3.10,
sulp-7, W04G3.11, C34F6.11, C03A3.2, hizr-1, prx-12, C44C10.11, sams-1, sma-5, srdf-2.2, F42F12.4, bcat-1, K02A4.8, ptr-24, K11E4.t2, twk-23, F19D8.8, T21H8.7, T21H8.8, lgc-25, R03E1.t1, R03E1.t2, R03E1.5, gcsh-1, T24C2.5,
tmem-184, F33C8.8, let-7, C05G5.8, tatn-1, F42D1.7, F42D1.13, flr-4, kin-20, F46F2.10, Y15E3A.5, mocs-1, K09E9.1, C03H12.1, B0395.3, F09C8.1, F01G12.t1, F01G12.15, cah-3, got-1.2, aak-2, T20F7.3, F52G3.1, F52G3.7, C30G4.4,
sid-3, B0302.5, T25G12.1, F31A3.7, mir-63, T23E7.6, rab-11.1, F53G12.15, F53G12.16, cest-27, Y18H1A.11, Y73E7A.3, tag-96, trpp-10, fbp-1, F40E3.5, F32B5.6, lin-17, snr-7, W10C8.8, W10C8.12, rpl-10a, Y71F9AL.9, Y71F9AL.19, Y71F9AL.20,
gst-43, copa-1, clik-3, Y47G6A.22, smp-2, larp-5, F53F10.7, T03F1.6, guk-1, R12E2.11, ZK973.19, viln-1, acl-11, snf-1, 21ur-14150, obr-4, T09B4.t1, T09B4.4, K06A5.10, F48A9.2, F48A9.5, acr-11, lbp-6, cye-1, mek-5,
T21G5.10, let-383, linc-53, C48B6.10, C01H6.4, adsl-1, ztf-2, F13G3.13, F13G3.14, T28F4.7, asic-2, T28F4.4, T28F4.8, dap-1, C26C6.9, drh-3, R11A5.8, T22C1.11, T22C1.17, K04G2.13, kri-1, F02E9.5, cpn-1, vps-13A, ent-6,
rpoa-2, nkb-1, irx-1, C36F7.10, lem-3, rsl-24D1, C16C2.9, C16C2.10, T23H4.t1, mut-16, ced-12, Y106G6E.7, wts-1, T20F10.2, C34B2.9, kin-3, mrpl-9, B0205.16, daf-16, H36N01.1, H36N01.4, H36N01.5, Y52B11A.16, Y52B11A.17, Y52B11A.20,
anr-46, dhhc-7, pcmd-1, vab-10, tmem-189, F58D5.2, F58D5.t1, pars-2, mir-794, acox-1.4, Y26D4A.3, F17B5.8, F17B5.10, Y40B1A.5, Y48G10A.1, vps-28, W09C5.15, linc-1, Y71A12C.2, F47G4.10, Y54E5A.8, smp-1, aex-5, cyn-5, rrn-3.1,
C23H3.9, K01A2.15, C08G5.7, math-34, dlhd-1, F47F6.13, F47F6.15, alh-6, C13A10.1, math-38, btb-15, fbxa-163, fbxa-164, math-4, math-39, C46F9.6, Y16E11A.4, math-44, linc-46, math-21, math-35, ZK1240.5, ZK1240.9, F16G10.15, F30D4.1,
fbxa-182, F42G2.5, F42G2.7, linc-8, sri-36, F22E5.6, ZK355.2, Y25C1A.t1, Y25C1A.t2, ZC239.22, ZC239.13, Y46D2A.1, Y46D2A.2, Y46D2A.6, C16C8.17, clec-126, W09G10.t2, W09G10.t3, W10G11.19, F19B10.14, K10G6.5, Y14H12A.1, clc-22, R03H10.7, nhr-273,
F10G7.5, F41C3.8, gst-7, pgm-1, vps-24, eif-1, C04G6.2, ampd-1, agt-2, F09E5.3, fbxl-3, cyp-44A1, spig-18, C17G10.14, C18A3.10, rab-3, col-74, rfip-1, F59G1.13, F40H3.1, T24H7.9, F13H8.1, upb-1, T25D10.1, dgk-5,
C56E6.2, 21ur-14585, T19D12.4, F41G3.18, F31E8.13, F31E8.17, F31E8.20, C04A2.10, C04A2.12, C04A2.13, egl-27, tbc-6, art-1, C15F1.13, cth-2, F32A5.8, R10H1.1, R07G3.7, B0495.7, B0228.t1, ztf-17, pgp-11, glna-2, C08B11.11, C08B11.13,
gpcp-2, usp28, efl-3, gbh-2, ctg-2, hgap-2, K08F8.12, pho-13, C18E9.9, W07A12.8, gldi-3, mtrr-1, Y51B9A.9, ugt-58, ZK1307.8, ZK1307.1, ZK1320.9, mab-3, cyp-13A9, cyp-13A6, C05C10.3, R53.10, ztf-27, mnk-1, C14A4.7,
ech-4, metr-1, C09H10.5, bigr-1, C47G2.14, raga-1, C05D12.3, hacl-1, B0334.19, B0334.20, dhgd-1, VF13D12L.3, T27D12.8, T27D12.10, Y17G7B.8, Y17G7B.25, cnt-1, Y38E10A.22, Y38E10A.t1, Y38E10A.31, clec-64, max-2, F18A11.8, F18A11.10, F18A11.11,
rict-1, mir-2215, pqn-27, mir-4929, C01B9.5, W07G1.19, Y39G8B.9, F01D5.3, mes-2, cysl-2, F57C2.5, spat-1, spsb-1, fbxa-6, npr-30, cTel54X.2, fbxa-57, pals-24, C29F9.2, nhr-280, clec-148, alh-11, fbxa-51, clc-25, Y34F4.7,
F58B6.1, fbxa-61, fbxa-77, fbxa-76, fbxa-151, fbxa-32, fbxa-30, fbxa-33, ZC47.8, fbxa-15, Y82E9BL.19, fbxa-26, fbxa-27, fbxa-25, Y22D7AR.6, Y22D7AR.2, fbxa-13, fbxa-38, fbxa-7, fbxa-68, fbxa-48, W04B5.3, W04B5.5, 21ur-12499, E02H9.3,
E02H9.2, Y71H2AM.12, H34I24.2, Y53G8B.t5, F45H7.t1, C48D5.3, C32A3.7, cyp-25A1, C36A4.14, wht-3, dbd-10, T23F11.7, T23F11.10, F17C8.12, F17C8.13, alh-1, cid-1, K10D2.10, prx-10, dhs-9, W03A5.2, Y32H12A.8, D1044.6, par-3, wrm-1,
F25B5.6, F25B5.8, F25B5.9, attf-4, C23G10.2, ctsa-4.2, spe-21, T07E3.4, fubl-2, B0280.2, psd-1, F08F8.7, H14A12.3, ZK783.t1, ZK783.8, ran-2, 21ur-11860, gsto-1, tsp-1, pac-1, fip-3, hadb-1, B0303.7, F59B2.3, saeg-2,
C40H1.8, C40H1.2, slc-17.2, baf-1, vha-14, unc-16, ZK1098.13, C07A9.9, ZK632.9, K11H3.5, dhhc-4, ZK757.7, F40F12.11, C05B5.5, chc-1, ymel-1, acdh-11, W09D10.5, W05B2.8, mecr-2, spat-2, tra-1, T28D6.t1, T28D6.11, bed-2,
Y47D3B.24, Y41C4A.12, Y41C4A.25, wah-1, pqn-92, Y49E10.16, ttm-1, bre-2, exo-1, cua-1, act-5, sid-2, scl-23, pnc-1, Y38C1AA.15, Y38C1AA.1, pnp-1, dsc-4, kgb-1, pig-1, F56A11.5, znf-782, clec-169, F58F6.t2, Y77E11A.18,
txt-4, tag-244, ptpn-22, ccm-2, Y38F2AR.14, ubxn-2, Y94H6A.2, Y54G2A.7, Y54G2A.74, kgb-2, Y37E11B.10, siah-1, glct-6, clec-77, hlh-30, drd-50, mul-1, Y24D9A.6, F28E10.5, R11E3.2, T08B6.2, 21ur-152, fbxa-86, 21ur-13790, 21ur-10346,
slc-46A, 21ur-3603, 21ur-13826, 21ur-10722, 21ur-12959, fkh-7, 21ur-3187, 21ur-8481, 21ur-10079, 21ur-12452, skn-1, C45E5.1, 21ur-7539, 21ur-11197, 21ur-8869, 21ur-12668, 21ur-9472, 21ur-11799, 21ur-14557, 21ur-15062, 21ur-1804, 21ur-2322, 21ur-14751, 21ur-10204, 21ur-7233,
21ur-7138, 21ur-5836, H16O14.77, C49A9.2, 21ur-12075, 21ur-10297, C49A9.1, 21ur-11313, gtnt-2, 21ur-10331, cest-5.1, C01B10.9, C01B10.46, anat-1, 21ur-7784, 21ur-13847, C05B10.18, C06G3.4, rps-4, str-249, kcc-1, R13A1.13, R13A1.14, D2024.15, C06E4.8,
tes-1, B0496.14, F55G1.7, F55G1.19, yrn-1, F55G1.20, R05G6.5, pam-1, sec-10, tag-321, rsp-6, C26B2.12, C26B2.15, sph-1, mir-4920, clec-52, C07G1.10, nucl-1, K07H8.14, sqv-1, nap-1, eppl-1, catp-7, cyp-33E1, 21ur-14779,
F21D5.7, C53B4.3, 21ur-13444, ugt-21, C33A12.19, 21ur-15257, F44D12.2, dhs-12, gst-2, gst-4, gta-1, rad-51, 21ur-13033, C02F4.10, him-8, fmo-1, 21ur-14343, ZK593.2, lgg-2, Y69E1A.15, F36H1.15, cpt-2, C29F4.7, C29F4.t1, sms-1,
gem-4, fat-6, ZK822.10, ZK829.13, vps-8, erl-1, T23F6.3, clec-187, ZK896.4, ZK896.3, K08D8.2, K08D8.4, F55G11.2, F55G11.3, dod-17, mbk-2, C48D1.5, fbxa-98, 21ur-4267, 21ur-5399, 21ur-7616, 21ur-11135, iscu-1, icap-1, ccar-1,
nkcc-1, 21ur-9362, 21ur-5281, 21ur-2546, 21ur-5372, 21ur-6161, 21ur-12746, H12I19.115, 21ur-3239, 21ur-3731, 21ur-3874, 21ur-4505, 21ur-13042, 21ur-5550, 21ur-1301, 21ur-4875, 21ur-6912, 21ur-13795, 21ur-7876, 21ur-14454, 21ur-8953, 21ur-865, 21ur-12748, 21ur-84, 21ur-4012,
21ur-3018, 21ur-11808, 21ur-12560, 21ur-6906, 21ur-6423, 21ur-12799, 21ur-7463, F13G11.t1, F13G11.145, 21ur-3427, 21ur-6003, 21ur-11432, 21ur-9628, 21ur-12693, 21ur-6965, 21ur-6987, Y57G11C.1146, 21ur-1891, 21ur-5591, 21ur-25, 21ur-4397, 21ur-12037, 21ur-13030, 21ur-12914, 21ur-2842,
21ur-1853, 21ur-1387, 21ur-7288, 21ur-12422, 21ur-7379, 21ur-792, 21ur-4838, 21ur-15142, 21ur-6184, Y105C5B.15, 21ur-3937, 21ur-11175, Y7A9C.1, Y7A9C.12, 21ur-15618, 21ur-4388, 21ur-8415, Y65A5A.t4, 21ur-2241, 21ur-2031, 21ur-10355, T02D1.8, pmp-4, W03F9.4, lec-12,
DC2.5, Y39D8B.5, ZK6.8, dod-19, dod-20, nhr-201, nhr-212, nhr-106, C14C6.5, nhr-90, F48G7.5, nhr-83, T02B11.8, R09A1.3, W07B8.4, F25A2.1, unc-60, F53E2.2, oac-31, F52F10.8, F52F10.7, F52F10.9, nhr-179, clec-205, dhs-13,
comt-4, Y40B10A.10, F22F7.2, cyp-33C5, nhr-115, 21ur-7342, thum-1, Y45G12B.2, lhgd-1, ugt-53, asp-8, irld-46, asp-7, clec-210, lys-7, irg-1, srh-191, 21ur-15544, scl-12, C17E7.13, B0213.23, gmpr-1, fipp-1, pmt-2, ugt-7,
Y58A7A.5, Y49G5B.1, F25B4.8, F44E7.4, F44E7.17, mir-253, F44E7.5, F44E7.13, F26F12.3, F26F12.15, R01B10.3, K08B12.11, K12B6.11, K12B6.9, F13H6.8, hpo-19, T05H4.3, T05H4.15, W01A11.1, lipl-4, K04A8.15, unc-70, K11C4.6, K11C4.7, nhr-161,
nhr-135, F10D2.13, F10D2.15, ugt-37, C26F1.1, pals-34, D1014.4, srp-7, clec-218, K11D5.2, T23B12.6, asp-13, F28A12.6, ZC190.14, T19A5.13, nhr-144, F21C10.9, F44A2.7, acl-14, E02C12.6, ehbp-1, C50F4.18, F25B3.5, hrg-3, R07B5.2,
sru-40, uda-1, T06E8.6, ugt-47, lys-3, col-149, B0024.4, ceeh-2, cash-1, ugt-49, F22E12.9, F22E12.10, F22E12.12, crp-1, Y32F6B.7, Y32F6B.9, Y32F6B.1, T21C9.6, F29F11.9, T28B11.19, F28H7.2, F17C11.11, F17C11.16, pigt-1, T04C12.14,
act-2, T04C12.18, T04C12.23, T04C12.24, T04C12.19, cyp-29A2, cnb-1, F55C10.8, K03B8.17, C55A6.12, C55A6.16, C55A6.21, F35B12.10, F35B12.12, zip-10, tre-3, F55A11.4, D2023.4, snr-4, C52E4.8, C52E4.14, cpr-9, add-2, spin-1, C13C4.9,
C13C4.10, ZK836.3, vab-8, psme-4, F56H9.2, ugt-5, ugt-6, ZC443.4, ugt-18, ugt-15, T07F10.9, lipl-1, R186.8, C34B4.11, F32F2.3, ifbp-1, F53F1.3, F53F1.14, Y2H9A.4, frpr-5, slrp-1, lpin-1, F35E12.4, F35E12.6, cld-9,
F20G2.9, F20G2.2, lbp-7, D1086.3, smy-3, AH10.10, hsp-16.20, hsp-16.21, F08H9.10, F08H9.14, clec-57, F08H9.11, R02D5.7, R02D5.16, R02D5.17, R02D5.21, R02D5.22, unc-112, aipl-1, clec-47, fbxa-84, srw-14, srt-22, nhr-246, srw-70,
R08H2.8, C06B8.2, C06B8.t2, C06B8.7, C06B8.13, C06B8.14, lgc-31, F21A3.t2, F21A3.10, T06C12.16, cdr-1, nhr-108, F14H3.8, gst-22, dkf-2, pus-1, ctps-1, efl-1, F28B1.10, fbxa-180, F31E9.3, fbxa-188, fbxa-189, C18D4.8, fbxa-175,
Y6G8.6, Y26G10.t2, spp-29, C06H5.6, fbxa-157, C14A6.3, Y37H2B.1, R10E8.7, B0462.5, ZK228.4, Y17D7C.2, nhr-170, Y39B6A.21, C43D7.7, C25F9.15, C25F9.14, F19B2.6, Y113G7B.12, Y113G7B.26, Y44A6D.3, ifc-2, F56F10.1, T13G4.4, tsp-9, F19G12.10,
F19G12.14, cebp-1, D1005.4, D1005.10, fbxa-53, igcm-4, Y102A11A.14, Y102A11A.16, T14F9.t1, T01B6.7, F52H2.3, F52H2.15, C09B7.2, T02C5.1, F25H10.2, F25H10.5, gbb-1, M02F4.t1, M02F4.t2, M02F4.12, spc-1, syx-6, F11D5.7, dhs-26, K03C7.10,
K03C7.15, K03C7.11, ZC64.8, ZC64.17, F09F9.1, ets-9, C52B9.19, dpy-23, R160.8, tmem-135, dnj-14, glit-1, DL2.1, DL2.2, F43C9.8, F39C12.1, K05B2.4, ZC8.6, ZC449.7, ZC449.5, tbc-7, C31H2.12, C25F6.13, C25F6.16, C25F6.17,
T22B7.8, egl-13, set-20, cyp-43A1, sym-3, sft-4, F13D11.10, F13D11.15, F13D11.16, kin-2, C09B8.11, C09B8.14, prx-3, C34H3.16, C34H3.5, C34H3.13, fah-1, F22A3.11, F22A3.12, F22A3.13, ets-4, smf-1, R03E9.7, R03E9.10, bgal-2,
F14B8.6, alh-10, F43E12.4, F43E12.5, F46H5.7, his-38, his-40, T08A9.t1, T08A9.15, epg-7, C10A4.10, linc-67, mir-784, C46F2.1, endu-2, drd-5, F16F9.19, K09E2.2, F53A9.6, F53A9.7, ZK721.3, C28G1.t1, C28G1.8, C35B8.6, ZK899.1,
gap-2, nuc-1, F49E2.2, ifp-1, T09B9.4, lec-8, lec-7, F19C6.5, mir-49, sek-6, ZC374.2, ZC373.5, oac-14, F09B9.8, cdk-11.2, ZC504.9, C05A9.2, C05A9.6, suca-1, F47B10.12, dgn-1, pbo-4, F58A3.4, W02H3.1, R08B4.6,
hst-2, C34F6.7, idh-2, C34F6.18, C03A3.t1, C03A3.8, pgp-3, pek-1, F46C3.2, hum-4, T25C12.7, hrg-11.3, sdc-2, C35C5.8, C35C5.10, mir-239.2, C34E11.9, C34E11.20, mir-239.1, C34E11.4, Y62H9A.15, cest-8, lin-2, F17E5.6, pgp-12,
C52G5.5, C52G5.9, pqn-18, scav-4, sir-2.2, C49F8.5, C49F8.8, C49F8.9, 21ur-14870, linc-34, jmjd-3.3, C29F7.t1, C29F7.9, tre-4, F15A2.13, pab-2, mct-3, hlb-1, elt-3, C04C11.16, C04C11.21, C33G3.t2, C33G3.12, F16B12.6, ceh-37,
K06G5.5, K06G5.10, prx-1, tap-1, bltp-3B, Y16B4A.2, sprr-2, epn-1, T04C10.8, T04C10.9, emre-1, arl-7, slc-25A18.1, C18B12.4, C18B12.9, C18B12.14, C33A11.2, suox-1, nipi-3, K09E9.12, nhr-48, C30F2.6, 21ur-12975, F22H10.2, linc-100,
F41G4.10, F41G4.11, cnp-3, dhs-30, F10D7.5, tps-1, H18N23.2
